Relations of Homo sapiens ZFAND4 in curated interaction databases, through Pathway Commons

ZFAND4 interacts with A2ML1 (IntAct/BioGRID) [PMID 28514442, 33961781]; DDX39A (BioGRID) [PMID 32393512]; NR3C1 (BioGRID) [PMID 31182584]; PRKN (IntAct) [PMID 32814053]; RNF11 (IntAct) [PMID 32814053]; SERPINB4 (IntAct/BioGRID) [PMID 28514442, 33961781]; SF3B6 (IntAct/BioGRID) [PMID 30021884]; TFAP2C (IntAct/BioGRID) [PMID 21988832].